BRCA1 (BRCA1 DNA repair associated) (part 4 of 4)
Homo sapiens, TFLink, small- and large-scale evidence

Targets, continued:
SLC25A25, SLC25A26, SLC25A27, SLC25A28, SLC25A29, SLC25A3, SLC25A32, SLC25A33, SLC25A36, SLC25A37, SLC25A39, SLC25A4, SLC25A40, SLC25A42, SLC25A43, SLC25A44, SLC25A45, SLC25A46, SLC25A48, SLC25A5, SLC25A51, SLC25A53, SLC25A6, SLC26A1, SLC26A11,
SLC26A2, SLC26A6, SLC27A1, SLC27A2, SLC27A4, SLC27A5, SLC27A6, SLC29A1, SLC29A2, SLC29A3, SLC2A1, SLC2A11, SLC2A3, SLC2A4, SLC2A4RG, SLC2A5, SLC2A8, SLC30A1, SLC30A4, SLC30A5, SLC30A6, SLC30A7, SLC30A9, SLC31A1, SLC31A2,
SLC33A1, SLC33A2, SLC35A1, SLC35A2, SLC35A3, SLC35A4, SLC35A5, SLC35B1, SLC35B2, SLC35B3, SLC35B4, SLC35C1, SLC35D1, SLC35D2, SLC35E1, SLC35E2A, SLC35E2B, SLC35E3, SLC35E4, SLC35F2, SLC35F5, SLC35F6, SLC35G1, SLC35G2, SLC36A1,
SLC36A4, SLC37A1, SLC37A2, SLC37A3, SLC38A1, SLC38A10, SLC38A12, SLC38A2, SLC38A4, SLC38A6, SLC38A7, SLC38A9, SLC39A1, SLC39A10, SLC39A11, SLC39A13, SLC39A14, SLC39A3, SLC39A6, SLC39A7, SLC39A8, SLC39A9, SLC3A2, SLC41A1, SLC41A2,
SLC41A3, SLC43A2, SLC43A3, SLC44A1, SLC45A3, SLC45A4, SLC46A1, SLC46A3, SLC47A1, SLC48A1, SLC49A3, SLC49A4, SLC4A11, SLC4A1AP, SLC4A2, SLC4A3, SLC4A7, SLC4A8, SLC50A1, SLC52A1, SLC52A2, SLC5A3, SLC5A6, SLC60A1, SLC60A2,
SLC61A1, SLC66A1, SLC66A2, SLC66A3, SLC67A1, SLC67A2, SLC68A1, SLC6A15, SLC6A6, SLC6A8, SLC71A1, SLC71A2, SLC71A3P, SLC75A1, SLC7A1, SLC7A11, SLC7A2, SLC7A5, SLC7A6, SLC7A6OS, SLC7A7, SLC8A1, SLC8B1, SLC9A1, SLC9A5,
SLC9A6, SLC9A7, SLC9A8, SLC9B1, SLC9B2, SLC9D1, SLCO3A1, SLCO4A1, SLCO5A1, SLF1, SLF2, SLFN12, SLFN5, SLIRP, SLIRP-OT1, SLIT3, SLITRK5, SLK, SLMAP, SLPI, SLTM, SLU7, SLX4, SLX4IP, SLX9,
SMAD1, SMAD2, SMAD3, SMAD4, SMAD5, SMAD6, SMAD7, SMAD9, SMAGP, SMAP1, SMAP2, SMARCA1, SMARCA2, SMARCA4, SMARCA5, SMARCAD1, SMARCAL1, SMARCB1, SMARCC1, SMARCC2, SMARCD1, SMARCD2, SMARCD3, SMC1A, SMC1B,
SMC2, SMC3, SMC4, SMC5, SMC6, SMCHD1, SMCO4, SMCR8, SMDT1, SMG1, SMG5, SMG6, SMG7, SMG8, SMG9, SMIM10, SMIM10L1, SMIM12, SMIM13, SMIM14, SMIM15, SMIM19, SMIM20, SMIM26, SMIM29,
SMIM30, SMIM7, SMIM8, SMKR1, SMNDC1, SMO, SMOX, SMPD1, SMPD2, SMPD3, SMPD4, SMS, SMTN, SMU1, SMUG1, SMURF1, SMURF2, SMYD2, SMYD3, SMYD4, SMYD5, SNAI1, SNAI2, SNAP23, SNAP25,
SNAP29, SNAP47, SNAPC1, SNAPC2, SNAPC3, SNAPC4, SNAPC5, SNAPIN, SND1, SNF8, SNIP1, SNRK, SNRNP200, SNRNP25, SNRNP27, SNRNP35, SNRNP40, SNRNP48, SNRNP70, SNRPA, SNRPA1, SNRPB, SNRPB2, SNRPC, SNRPD1,
SNRPD2, SNRPD3, SNRPE, SNRPF, SNRPG, SNRPN, SNTB1, SNTB2, SNU13, SNUPN, SNURF, SNW1, SNX1, SNX10, SNX11, SNX12, SNX13, SNX14, SNX15, SNX16, SNX17, SNX18, SNX19, SNX2, SNX21,
SNX24, SNX25, SNX27, SNX29, SNX3, SNX30, SNX32, SNX33, SNX4, SNX5, SNX6, SNX7, SNX8, SNX9, SOAT1, SOBP, SOCS1, SOCS2, SOCS3, SOCS4, SOCS5, SOCS6, SOCS7, SOD1, SOD2,
SOHLH2, SON, SORBS1, SORBS2, SORBS3, SORD, SORL1, SORT1, SOS1, SOS2, SOST, SOWAHC, SOX13, SOX6, SOX7, SP1, SP100, SP110, SP140L, SP2, SP3, SP4, SP5, SPA17, SPACA5,
SPACA6, SPACA9, SPAG1, SPAG16, SPAG4, SPAG5, SPAG7, SPAG8, SPAG9, SPARC, SPART, SPAST, SPATA1, SPATA13, SPATA17, SPATA18, SPATA2, SPATA20, SPATA24, SPATA2L, SPATA33, SPATA4, SPATA6L, SPATA7, SPATS2,
SPATS2L, SPC24, SPC25, SPCS1, SPCS2, SPCS3, SPDL1, SPECC1, SPECC1L, SPEF1, SPEF2, SPEG, SPEN, SPESP1, SPG11, SPG21, SPG7, SPHK1, SPHK2, SPICE1, SPIDR, SPIN1, SPIN2B, SPIN3, SPIN4,
SPINT2, SPIRE1, SPIRE2, SPNS1, SPNS2, SPO11, SPOCD1, SPOP, SPOPL, SPOUT1, SPPL2A, SPPL2B, SPPL3, SPR, SPRED1, SPRED2, SPRED3, SPRING, SPRTN, SPRY1, SPRY2, SPRY4, SPRYD3, SPRYD4, SPRYD7,
SPSB2, SPSB3, SPTAN1, SPTB, SPTBN1, SPTBN4, SPTBN5, SPTLC1, SPTLC2, SPTSSA, SPTY2D1, SQLE, SQOR, SQSTM1, SRA1, SRBD1, SRCAP, SRCIN1, SRD5A1, SRD5A3, SREBF1, SREBF2, SREK1, SREK1IP1, SRF,
SRFBP1, SRGAP1, SRGAP2, SRGAP3, SRI, SRM, SRP14, SRP19, SRP54, SRP68, SRP72, SRP9, SRPK1, SRPK2, SRPK3, SRPRA, SRPRB, SRPX, SRR, SRRD, SRRM1, SRRM2, SRRM3, SRRM4, SRRM5,
SRRT, SRSF1, SRSF10, SRSF11, SRSF2, SRSF3, SRSF4, SRSF5, SRSF6, SRSF7, SRSF8, SRSF9, SRXN1, SS18, SS18L1, SS18L2, SSB, SSBP1, SSBP2, SSBP3, SSBP4, SSC5D, SSH1, SSH2, SSH3,
SSNA1, SSR1, SSR2, SSR3, SSR4, SSRP1, SSTR5, SSU72, SSX2IP, ST13, ST20, ST3GAL1, ST3GAL2, ST3GAL3, ST3GAL4, ST3GAL5, ST3GAL6, ST6GAL1, ST6GAL2, ST6GALNAC2, ST6GALNAC3, ST6GALNAC4, ST6GALNAC6, ST7, ST7L,
ST8SIA1, ST8SIA6, STAC, STAC2, STAG1, STAG2, STAM, STAM2, STAMBP, STAP2, STAR, STARD10, STARD3, STARD3NL, STARD4, STARD6, STARD7, STARD9, STAT1, STAT2, STAT3, STAT6, STAU1, STAU2, STEAP1,
STEAP1B, STEAP2, STEEP1, STIL, STIM1, STIM2, STIMATE, STIMATE-MUSTN1, STIP1, STK10, STK11, STK11IP, STK16, STK17A, STK17B, STK24, STK25, STK26, STK3, STK32C, STK33, STK35, STK36, STK38, STK38L,
STK4, STK40, STKLD1, STMN1, STMN2, STMN3, STMP1, STN1, STOML1, STOML2, STOX1, STPG1, STPG2, STRADA, STRADB, STRAP, STRBP, STRIP1, STRN, STRN3, STRN4, STT3A, STT3B, STUB1, STX10,
STX12, STX16, STX16-NPEPL1, STX17, STX18, STX1A, STX2, STX3, STX4, STX5, STX6, STX7, STX8, STXBP1, STXBP2, STXBP3, STXBP4, STXBP5, STYX, STYXL1, SUB1, SUCLA2, SUCLG1, SUCLG2, SUCO,
SUDS3, SUFU, SUGCT, SUGP1, SUGP2, SUGT1, SULF2, SULT2B1, SULT4A1, SULT6B1, SUMF1, SUMF2, SUMO1, SUMO2, SUMO3, SUN1, SUN2, SUOX, SUPT16H, SUPT20H, SUPT3H, SUPT4H1, SUPT5H, SUPT6H, SUPT7L,
SUPV3L1, SURF1, SURF2, SURF4, SURF6, SUSD1, SUSD4, SUSD6, SUV39H1, SUV39H2, SVBP, SVIL, SVIP, SWAP70, SWI5, SWSAP1, SWT1, SYAP1, SYBU, SYCE1, SYCE2, SYCE3, SYCP2, SYDE1, SYDE2,
SYF2, SYMPK, SYN1, SYN3, SYNCRIP, SYNE1, SYNE4, SYNGAP1, SYNGR1, SYNGR2, SYNGR4, SYNJ1, SYNJ2, SYNJ2BP, SYNJ2BP-COX16, SYNM, SYNPO, SYNRG, SYP, SYPL1, SYS1, SYS1-DBNDD2, SYT11, SYT12, SYT14,
SYT17, SYT6, SYT7, SYT8, SYT9, SYTL1, SYTL2, SYVN1, SZRD1, SZT2, TAAR8, TAB1, TAB2, TAB3, TACC1, TACC2, TACC3, TACO1, TADA1, TADA2B, TADA3, TAF1, TAF10, TAF11, TAF12,
TAF13, TAF15, TAF1A, TAF1B, TAF1C, TAF1D, TAF2, TAF3, TAF4, TAF4B, TAF5, TAF5L, TAF6, TAF6L, TAF7, TAF8, TAF9, TAF9B, TAFA2, TAFA3, TAFA5, TAFAZZIN, TAGLN2, TALDO1, TAMM41,
TANC1, TANGO2, TANGO6, TANK, TAOK1, TAOK2, TAOK3, TAP1, TAP2, TAPBP, TAPBPL, TAPT1, TARBP1, TARBP2, TARDBP, TARS1, TARS2, TARS3, TAS1R1, TAS1R3, TAS2R14, TASOR, TASOR2, TASP1, TATDN1,
TATDN2, TATDN3, TAX1BP1, TAX1BP3, TBC1D1, TBC1D10A, TBC1D10B, TBC1D12, TBC1D13, TBC1D14, TBC1D15, TBC1D16, TBC1D17, TBC1D19, TBC1D2, TBC1D20, TBC1D21, TBC1D22A, TBC1D22B, TBC1D23, TBC1D24, TBC1D25, TBC1D2B, TBC1D31, TBC1D32,
TBC1D4, TBC1D5, TBC1D7, TBC1D8, TBC1D9, TBC1D9B, TBCA, TBCB, TBCC, TBCCD1, TBCD, TBCE, TBCEL, TBCK, TBK1, TBKBP1, TBL1X, TBL1XR1, TBL2, TBL3, TBP, TBPL1, TBX10, TBX18, TBX2,
TBX20, TBX3, TBX4, TBX6, TBXAS1, TCAF1, TCAF2C, TCAIM, TCEA1, TCEA2, TCEAL8, TCEANC, TCEANC2, TCERG1, TCERG1L, TCF12, TCF19, TCF23, TCF25, TCF3, TCF4, TCF7, TCF7L1, TCF7L2, TCFL5,
TCHP, TCOF1, TCP1, TCP11L1, TCP11L2, TCTA, TCTN1, TCTN2, TCTN3, TDG, TDP1, TDP2, TDRD3, TDRD5, TDRD7, TDRKH, TDRP, TEAD1, TEAD2, TEAD3, TEAD4, TEC, TECPR1, TECPR2, TECR,
TEDC1, TEDC2, TEF, TEFM, TEKTIP1, TELO2, TEN1, TENM2, TENM3, TENT2, TENT4A, TENT4B, TENT5A, TENT5B, TEP1, TEPSIN, TERF1, TERF2, TERF2IP, TERT, TESK1, TESK2, TESMIN, TESPA1, TET2,
TEX10, TEX12, TEX14, TEX2, TEX22, TEX261, TEX264, TEX30, TEX38, TEX53, TEX9, TFAM, TFAP2A, TFAP2C, TFAP4, TFB1M, TFB2M, TFCP2, TFDP1, TFDP2, TFE3, TFEB, TFF1, TFF2, TFG,
TFIP11, TFPT, TFRC, TGDS, TGFA, TGFB1, TGFB2, TGFB3, TGFBI, TGFBR2, TGFBR3, TGFBR3L, TGFBRAP1, TGIF1, TGIF2, TGIF2-RAB5IF, TGM2, TGOLN2, TGS1, THADA, THAP1, THAP10, THAP11, THAP12, THAP2,
THAP3, THAP4, THAP5, THAP6, THAP7, THAP8, THAP9, THBD, THBS1, THBS2, THBS3, THBS4, THEM4, THEM6, THG1L, THNSL1, THOC1, THOC2, THOC3, THOC5, THOC6, THOC7, THOP1, THRA, THRAP3,
THSD4, THSD8, THTPA, THUMPD1, THUMPD2, THUMPD3, THYN1, TIA1, TIAL1, TICAM1, TICAM2, TICRR, TIE1, TIFA, TIGAR, TIGD1, TIGD2, TIGD3, TIGD4, TIGD5, TIGD6, TIGD7, TIMCC, TIMELESS, TIMM10,
TIMM10B, TIMM13, TIMM17A, TIMM17B, TIMM21, TIMM22, TIMM23, TIMM23B, TIMM29, TIMM44, TIMM50, TIMM8A, TIMM8B, TIMM9, TIMMDC1, TIMP1, TIMP2, TINAGL1, TINF2, TIPARP, TIPE1, TIPIN, TIPRL, TIRAP, TJAP1,
TJP1, TJP2, TJP3, TK1, TK2, TKFC, TKT, TLCD1, TLCD2, TLCD3A, TLCD3B, TLCD4, TLCD4-RWDD3, TLCD5, TLE1, TLE3, TLE4, TLE5, TLE6, TLK1, TLK2, TLL2, TLN1, TLN2, TLNRD1,
TLR1, TLR2, TLR5, TLR6, TLX3, TM2D1, TM2D2, TM2D3, TM4SF1, TM4SF19, TM4SF4, TM7SF2, TM7SF3, TM9SF1, TM9SF2, TM9SF3, TM9SF4, TMA16, TMA7, TMBIM1, TMBIM4, TMBIM6, TMC6, TMC7, TMC8,
TMCC1, TMCC2, TMCO1, TMCO4, TMCO5A, TMCO6, TMED1, TMED10, TMED2, TMED3, TMED4, TMED5, TMED7, TMED8, TMED9, TMEFF2, TMEM101, TMEM102, TMEM105, TMEM106B, TMEM106C, TMEM107, TMEM109, TMEM11, TMEM115,
TMEM116, TMEM117, TMEM120A, TMEM120B, TMEM121, TMEM123, TMEM126A, TMEM126B, TMEM127, TMEM128, TMEM129, TMEM131, TMEM131L, TMEM132A, TMEM134, TMEM135, TMEM138, TMEM141, TMEM143, TMEM147, TMEM14A, TMEM14B, TMEM14C, TMEM150A, TMEM154,
TMEM158, TMEM160, TMEM161A, TMEM161B, TMEM165, TMEM167A, TMEM167B, TMEM168, TMEM17, TMEM170A, TMEM170B, TMEM175, TMEM177, TMEM178B, TMEM179, TMEM179B, TMEM18, TMEM181, TMEM182, TMEM183A, TMEM184A, TMEM184B, TMEM184C, TMEM185A, TMEM185B,
TMEM186, TMEM187, TMEM192, TMEM198, TMEM200A, TMEM200B, TMEM201, TMEM203, TMEM204, TMEM205, TMEM208, TMEM209, TMEM214, TMEM216, TMEM217, TMEM218, TMEM219, TMEM220, TMEM221, TMEM222, TMEM223, TMEM229B, TMEM230, TMEM231, TMEM232,
TMEM234, TMEM237, TMEM238, TMEM242, TMEM243, TMEM245, TMEM248, TMEM25, TMEM250, TMEM253, TMEM254, TMEM255A, TMEM256, TMEM256-PLSCR3, TMEM258, TMEM259, TMEM260, TMEM263, TMEM266, TMEM267, TMEM268, TMEM33, TMEM35B, TMEM37, TMEM38A,
TMEM38B, TMEM39A, TMEM39B, TMEM40, TMEM41A, TMEM41B, TMEM42, TMEM43, TMEM44, TMEM45A, TMEM50A, TMEM50B, TMEM51, TMEM52, TMEM53, TMEM59, TMEM60, TMEM62, TMEM63A, TMEM63B, TMEM64, TMEM65, TMEM67, TMEM68, TMEM69,
TMEM70, TMEM71, TMEM74B, TMEM79, TMEM80, TMEM82, TMEM86A, TMEM87A, TMEM87B, TMEM8B, TMEM9, TMEM91, TMEM92, TMEM94, TMEM95, TMEM97, TMEM9B, TMF1, TMLHE, TMOD2, TMOD3, TMPO, TMPPE, TMSB10, TMSB15A,
TMSB15B, TMSB4X, TMTC1, TMTC2, TMTC3, TMTC4, TMUB1, TMUB2, TMX1, TMX2, TMX3, TMX4, TNFAIP1, TNFAIP2, TNFAIP3, TNFAIP8, TNFRSF10A, TNFRSF10B, TNFRSF10C, TNFRSF10D, TNFRSF11A, TNFRSF12A, TNFRSF19, TNFRSF1A, TNFRSF21,
TNFSF10, TNFSF13, TNFSF14, TNFSF9, TNIK, TNIP1, TNIP2, TNK2, TNKS, TNKS2, TNNC1, TNNC2, TNNI3K, TNNT1, TNPO1, TNPO2, TNPO3, TNRC18, TNRC6A, TNRC6B, TNRC6C, TNS1, TNS2, TNS3, TNS4,
TOB1, TOB2, TOE1, TOGARAM1, TOLLIP, TOM1, TOM1L1, TOM1L2, TOMM20, TOMM20L, TOMM22, TOMM34, TOMM40, TOMM40L, TOMM5, TOMM6, TOMM7, TOMM70, TONSL, TOP1, TOP1MT, TOP2A, TOP2B, TOP3A, TOP3B,
TOP6BL, TOPBP1, TOPORS, TOR1A, TOR1AIP1, TOR1AIP2, TOR1B, TOR2A, TOR3A, TOR4A, TOX4, TP53, TP53BP1, TP53BP2, TP53I11, TP53I13, TP53I3, TP53INP1, TP53INP2, TP53RK, TP53TG5, TP63, TP73, TPCN2, TPD52,
TPD52L2, TPGS1, TPGS2, TPH2, TPI1, TPK1, TPM1, TPM2, TPM3, TPM4, TPMT, TPP1, TPP2, TPR, TPRA1, TPRG1, TPRG1L, TPRKB, TPRN, TPST1, TPST2, TPT1, TPX2, TRA2A, TRA2B,
TRABD, TRABD2A, TRABD2B, TRADD, TRAF1, TRAF2, TRAF3, TRAF3IP2, TRAF4, TRAF5, TRAF6, TRAF7, TRAFD1, TRAIP, TRAJ7, TRAK1, TRAK2, TRAM1, TRAM1L1, TRAM2, TRAP1, TRAPPC1, TRAPPC10, TRAPPC11, TRAPPC12,
TRAPPC13, TRAPPC14, TRAPPC2, TRAPPC2B, TRAPPC2L, TRAPPC3, TRAPPC4, TRAPPC5, TRAPPC6A, TRAPPC6B, TRAPPC8, TRAPPC9, TRBV14, TRDMT1, TRDV3, TRERF1, TREX1, TREX2, TRHDE, TRIAP1, TRIB1, TRIB2, TRIB3, TRIM11, TRIM13,
TRIM14, TRIM16, TRIM16L, TRIM17, TRIM2, TRIM23, TRIM24, TRIM25, TRIM26, TRIM27, TRIM28, TRIM29, TRIM32, TRIM33, TRIM35, TRIM36, TRIM37, TRIM38, TRIM39, TRIM4, TRIM41, TRIM44, TRIM45, TRIM46, TRIM47,
TRIM52, TRIM56, TRIM59, TRIM6, TRIM6-TRIM34, TRIM65, TRIM66, TRIM68, TRIM69, TRIM7, TRIM8, TRIM9, TRIML2, TRIO, TRIOBP, TRIP10, TRIP11, TRIP12, TRIP13, TRIP4, TRIP6, TRIQK, TRIR, TRIT1, TRMO,
TRMT1, TRMT10A, TRMT10B, TRMT10C, TRMT11, TRMT112, TRMT13, TRMT1L, TRMT2A, TRMT44, TRMT5, TRMT6, TRMT61A, TRMT61B, TRMU, TRNAU1AP, TRNP1, TRNT1, TRO, TROAP, TRPC1, TRPC4AP, TRPM7, TRPS1, TRPT1,
TRPV2, TRPV3, TRUB1, TRUB2, TSACC, TSC1, TSC2, TSC22D1, TSC22D2, TSC22D3, TSC22D4, TSEN15, TSEN2, TSEN34, TSEN54, TSFM, TSG101, TSGA10, TSHR, TSHZ1, TSHZ2, TSKU, TSLIG1, TSLIG2, TSLIG3A,
TSLIG3B, TSLIG3C, TSN, TSNARE1, TSNAX, TSNAX-DISC1, TSNAXIP1, TSPAN1, TSPAN10, TSPAN12, TSPAN13, TSPAN14, TSPAN15, TSPAN17, TSPAN19, TSPAN3, TSPAN31, TSPAN32, TSPAN33, TSPAN4, TSPAN5, TSPAN7, TSPAN9, TSPO, TSPYL1,
TSPYL2, TSPYL4, TSPYL5, TSR1, TSR2, TSR3, TSSC4, TSSK3, TSSK6, TST, TSTD1, TSTD2, TSTD3P, TTBK2, TTC1, TTC12, TTC13, TTC14, TTC16, TTC17, TTC19, TTC21A, TTC21B, TTC22, TTC23,
TTC23L, TTC27, TTC28, TTC3, TTC31, TTC32, TTC33, TTC38, TTC39A, TTC4, TTC5, TTC6, TTC7A, TTC8, TTC9, TTC9C, TTF1, TTF2, TTI1, TTI2, TTK, TTL, TTLL1, TTLL11, TTLL12,
TTLL4, TTLL5, TTLL7, TTLL9, TTPAL, TTYH1, TTYH2, TTYH3, TUBA1B, TUBA1C, TUBA3C, TUBA4A, TUBB, TUBB2A, TUBB3, TUBB4B, TUBB6, TUBD1, TUBE1, TUBG1, TUBG2, TUBGCP2, TUBGCP3, TUBGCP4, TUBGCP5,
TUBGCP6, TUFM, TUFT1, TULP2, TULP3, TULP4, TUSC1, TUSC2, TUSC3, TUT1, TUT4, TUT7, TVP23B, TVP23C, TWF1, TWF2, TWIST1, TWNK, TWSG1, TXLNA, TXLNG, TXN, TXN2, TXNDC11, TXNDC12,
TXNDC15, TXNDC16, TXNDC17, TXNDC5, TXNDC9, TXNIP, TXNL1, TXNL4A, TXNL4B, TXNRD1, TXNRD2, TXNRD3, TYK2, TYMS, TYRO3, TYSND1, TYW1, TYW1B, TYW2, TYW3, TYW5, TZMP1, U2AF1L4, U2AF2, U2SURP,
UACA, UAP1, UAP1L1, UBA1, UBA2, UBA3, UBA5, UBA52, UBA6, UBAC1, UBAC2, UBALD1, UBALD2, UBAP1, UBAP2, UBAP2L, UBB, UBC, UBE2A, UBE2B, UBE2C, UBE2D1, UBE2D2, UBE2D3, UBE2D4,
UBE2E1, UBE2E2, UBE2E3, UBE2F, UBE2F-SCLY, UBE2G1, UBE2G2, UBE2H, UBE2I, UBE2J1, UBE2J2, UBE2K, UBE2L3, UBE2L5, UBE2L6, UBE2M, UBE2N, UBE2O, UBE2Q1, UBE2Q2, UBE2QL1, UBE2R2, UBE2S, UBE2T, UBE2V1,
UBE2V2, UBE2W, UBE2Z, UBE3A, UBE3B, UBE3C, UBE3D, UBE4A, UBE4B, UBFD1, UBIAD1, UBL4A, UBL5, UBL7, UBLCP1, UBN1, UBN2, UBOX5, UBP1, UBQLN1, UBQLN2, UBQLN4, UBR1, UBR2, UBR3,
UBR4, UBR5, UBR7, UBTD1, UBTF, UBXN1, UBXN2A, UBXN2B, UBXN4, UBXN6, UBXN7, UBXN8, UCHL1, UCHL3, UCHL5, UCK1, UCK2, UCKL1, UCN2, UCP1, UCP2, UEVLD, UFC1, UFD1, UFL1,
UFM1, UFSP1, UFSP2, UGCG, UGDH, UGGT1, UGGT2, UGP2, UHMK1, UHRF1, UHRF2, UIMC1, ULBP1, ULBP2, ULBP3, ULK1, ULK2, ULK3, ULK4, UMAD1, UMPS, UNC119B, UNC13D, UNC45A, UNC50,
UNC5A, UNC5B, UNC79, UNC93B1, UNG, UNK, UNKL, UPF1, UPF2, UPF3A, UPF3B, UPK2, UPK3BL1, UPP1, UPP2, UPRT, UQCC1, UQCC2, UQCC3, UQCC4, UQCC5, UQCC6, UQCR10, UQCR11, UQCRB,
UQCRC1, UQCRC2, UQCRH, UQCRQ, URB1, URB2, URGCP, URGCP-MRPS24, URI1, URM1, UROD, UROS, USB1, USE1, USF1, USF2, USF3, USH1C, USH1G, USHBP1, USO1, USP1, USP10, USP11, USP12,
USP13, USP14, USP15, USP16, USP19, USP2, USP20, USP21, USP22, USP24, USP25, USP27X, USP28, USP3, USP30, USP31, USP32, USP33, USP34, USP35, USP36, USP37, USP38, USP39, USP4,
USP40, USP42, USP43, USP45, USP47, USP48, USP49, USP5, USP53, USP54, USP6NL, USP7, USP8, USP9X, USPL1, UST, UTP11, UTP14A, UTP15, UTP18, UTP20, UTP23, UTP25, UTP3, UTP4,
UTP6, UTS2B, UVRAG, UVSSA, UXS1, UXT, VAC14, VAMP1, VAMP2, VAMP3, VAMP4, VAMP7, VAMP8, VANGL1, VAPA, VAPB, VARS1, VARS2, VASH1, VASH2, VASN, VASP, VAV2, VAV3, VAX2,
VCF1, VCF2, VCP, VCPIP1, VCPKMT, VDAC1, VDAC2, VDAC3, VEGFA, VEGFB, VEGFC, VEZF1, VEZT, VGF, VGLL1, VGLL3, VGLL4, VHL, VIL1, VIM, VIPAS39, VIRMA, VKORC1, VKORC1L1, VMA12,
VMA21, VMA22, VMAC, VMP1, VNN3P, VOPP1, VPS11, VPS13A, VPS13B, VPS13C, VPS13D, VPS16, VPS18, VPS25, VPS26A, VPS26B, VPS26C, VPS28, VPS29, VPS33A, VPS33B, VPS35, VPS35L, VPS36, VPS37A,
VPS37B, VPS37C, VPS37D, VPS39, VPS41, VPS45, VPS4A, VPS4B, VPS50, VPS51, VPS52, VPS53, VPS54, VPS72, VPS8, VPS9D1, VRK1, VRK2, VRK3, VRTN, VSIG10, VSIG10L, VSIG8, VSIR, VSNL1,
VSTM2L, VTA1, VTI1A, VTI1B, VTN, VWA5B2, VWA7, VWA8, VWDE, WAC, WAPL, WARS1, WARS2, WAS, WASF1, WASF2, WASF3, WASHC2A, WASHC2C, WASHC3, WASHC4, WASHC5, WASL, WBP11, WBP1L,
WBP2, WBP2NL, WBP4, WDCP, WDFY1, WDFY2, WDFY3, WDHD1, WDPCP, WDR1, WDR11, WDR12, WDR13, WDR17, WDR18, WDR19, WDR20, WDR24, WDR25, WDR26, WDR27, WDR3, WDR31, WDR33, WDR35,
WDR36, WDR37, WDR38, WDR4, WDR41, WDR43, WDR44, WDR45, WDR45B, WDR46, WDR47, WDR48, WDR5, WDR53, WDR54, WDR55, WDR59, WDR5B, WDR6, WDR62, WDR7, WDR70, WDR73, WDR74, WDR75,
WDR76, WDR77, WDR81, WDR82, WDR83, WDR83OS, WDR87, WDR89, WDR90, WDR93, WDSUB1, WDTC1, WEE1, WFDC3, WFIKKN1, WHAMM, WHR1, WHRN, WIPF1, WIPF2, WIPI1, WIPI2, WIZ, WLS, WNK1,
WNK3, WNT10A, WNT10B, WNT2B, WNT5A, WRAP53, WRAP73, WRN, WRNIP1, WSB1, WSB2, WT1, WTAP, WTIP, WWC2, WWC3, WWOX, WWP1, WWP2, WWTR1, XAB2, XAGE5, XBP1, XDH, XIAP,
XIRP2, XKR5, XKR6, XKR9, XKRX, XPA, XPC, XPNPEP1, XPNPEP3, XPO1, XPO4, XPO5, XPO6, XPO7, XPOT, XPR1, XRCC1, XRCC2, XRCC3, XRCC4, XRCC5, XRCC6, XRN1, XRN2, XRRA1,
XTBD1, XXYLT1, XYLB, XYLT2, YAE1, YAF2, YAP1, YARS1, YARS2, YBEY, YBX1, YBX2, YBX3, YDJC, YEATS2, YEATS4, YES1, YIF1A, YIF1B, YIPF2, YIPF3, YIPF4, YIPF5, YIPF6, YIPF7,
YJU2, YJU2B, YKT6, YLPM1, YME1L1, YOD1, YPEL5, YRDC, YTHDC1, YTHDC2, YTHDF1, YTHDF2, YTHDF3, YWHAB, YWHAE, YWHAG, YWHAH, YWHAQ, YWHAZ, YY1, YY1AP1, ZAR1L, ZBBX, ZBED1, ZBED11,
ZBED3, ZBED4, ZBED5, ZBED6, ZBED8, ZBED8L, ZBTB1, ZBTB10, ZBTB11, ZBTB12, ZBTB14, ZBTB17, ZBTB18, ZBTB2, ZBTB20, ZBTB21, ZBTB24, ZBTB25, ZBTB26, ZBTB3, ZBTB32, ZBTB33, ZBTB34, ZBTB35, ZBTB37,
ZBTB38, ZBTB39, ZBTB4, ZBTB40, ZBTB41, ZBTB42, ZBTB43, ZBTB44, ZBTB45, ZBTB48, ZBTB49, ZBTB5, ZBTB6, ZBTB7A, ZBTB7B, ZBTB9, ZC2HC1A, ZC2HC1C, ZC3H10, ZC3H11A, ZC3H11D, ZC3H12A, ZC3H12C, ZC3H13, ZC3H14,
ZC3H15, ZC3H18, ZC3H3, ZC3H4, ZC3H6, ZC3H7A, ZC3H7B, ZC3H8, ZC3HAV1, ZC3HAV1L, ZC3HC1, ZC4H2, ZCCHC14, ZCCHC17, ZCCHC18, ZCCHC2, ZCCHC24, ZCCHC4, ZCCHC7, ZCCHC8, ZCCHC9, ZCRB1, ZCWPW1, ZCWPW2, ZDBF2,
ZDHHC1, ZDHHC12, ZDHHC13, ZDHHC14, ZDHHC16, ZDHHC17, ZDHHC18, ZDHHC2, ZDHHC20, ZDHHC21, ZDHHC23, ZDHHC24, ZDHHC3, ZDHHC4, ZDHHC5, ZDHHC6, ZDHHC7, ZDHHC9, ZEB1, ZEB2, ZER1, ZFAND2A, ZFAND2B, ZFAND3, ZFAND4,
ZFAND5, ZFAND6, ZFAT, ZFC3H1, ZFHX2, ZFP1, ZFP14, ZFP2, ZFP28, ZFP30, ZFP36L1, ZFP36L2, ZFP37, ZFP41, ZFP62, ZFP64, ZFP69, ZFP69B, ZFP82, ZFP90, ZFP91, ZFP91-CNTF, ZFPL1, ZFPM1, ZFPM2,
ZFR, ZFTA, ZFTRAF1, ZFX, ZFYVE1, ZFYVE16, ZFYVE19, ZFYVE21, ZFYVE26, ZFYVE27, ZFYVE28, ZFYVE9, ZGPAT, ZGRF1, ZHX1, ZHX1-C8orf76, ZHX2, ZHX3, ZIC1, ZIC2, ZIC4, ZKSCAN1, ZKSCAN2, ZKSCAN3, ZKSCAN4,
ZKSCAN5, ZKSCAN7, ZKSCAN8, ZMAT2, ZMAT3, ZMAT5, ZMIZ1, ZMIZ2, ZMPSTE24, ZMYM1, ZMYM3, ZMYM4, ZMYM5, ZMYM6, ZMYND10, ZMYND11, ZMYND12, ZMYND15, ZMYND19, ZMYND8, ZNF10, ZNF101, ZNF106, ZNF112, ZNF114,
ZNF117, ZNF12, ZNF121, ZNF133, ZNF134, ZNF135, ZNF136, ZNF138, ZNF14, ZNF140, ZNF141, ZNF142, ZNF143, ZNF146, ZNF148, ZNF155, ZNF16, ZNF165, ZNF169, ZNF17, ZNF174, ZNF175, ZNF177, ZNF18, ZNF180,
ZNF181, ZNF182, ZNF184, ZNF185, ZNF189, ZNF19, ZNF195, ZNF197, ZNF2, ZNF20, ZNF200, ZNF202, ZNF205, ZNF207, ZNF211, ZNF212, ZNF213, ZNF214, ZNF215, ZNF217, ZNF219, ZNF221, ZNF222, ZNF223, ZNF224,
ZNF225, ZNF226, ZNF227, ZNF23, ZNF230, ZNF232, ZNF233, ZNF234, ZNF235, ZNF236, ZNF239, ZNF24, ZNF248, ZNF25, ZNF250, ZNF251, ZNF253, ZNF254, ZNF256, ZNF26, ZNF260, ZNF263, ZNF264, ZNF266, ZNF267,
ZNF268, ZNF273, ZNF274, ZNF275, ZNF276, ZNF277, ZNF280B, ZNF280D, ZNF281, ZNF282, ZNF283, ZNF284, ZNF285, ZNF286A, ZNF286B, ZNF287, ZNF292, ZNF3, ZNF30, ZNF300, ZNF302, ZNF304, ZNF316, ZNF317, ZNF318,
ZNF319, ZNF32, ZNF322, ZNF324, ZNF324B, ZNF326, ZNF329, ZNF331, ZNF333, ZNF334, ZNF335, ZNF337, ZNF33A, ZNF33B, ZNF34, ZNF341, ZNF343, ZNF345, ZNF346, ZNF35, ZNF350, ZNF354A, ZNF354B, ZNF354C, ZNF358,
ZNF362, ZNF365, ZNF367, ZNF37A, ZNF383, ZNF384, ZNF385A, ZNF385D, ZNF391, ZNF394, ZNF395, ZNF397, ZNF398, ZNF404, ZNF407, ZNF408, ZNF41, ZNF410, ZNF414, ZNF416, ZNF417, ZNF419, ZNF420, ZNF425, ZNF426,
ZNF428, ZNF430, ZNF431, ZNF432, ZNF436, ZNF438, ZNF44, ZNF440, ZNF444, ZNF445, ZNF446, ZNF449, ZNF45, ZNF451, ZNF460, ZNF461, ZNF462, ZNF471, ZNF473, ZNF48, ZNF480, ZNF483, ZNF484, ZNF485, ZNF487,
ZNF490, ZNF493, ZNF496, ZNF497, ZNF500, ZNF501, ZNF502, ZNF503, ZNF507, ZNF510, ZNF511, ZNF511-PRAP1, ZNF512, ZNF512B, ZNF513, ZNF514, ZNF516, ZNF517, ZNF518A, ZNF518B, ZNF519, ZNF521, ZNF524, ZNF526, ZNF527,
ZNF529, ZNF530, ZNF532, ZNF540, ZNF543, ZNF544, ZNF546, ZNF547, ZNF548, ZNF549, ZNF550, ZNF551, ZNF552, ZNF554, ZNF555, ZNF557, ZNF558, ZNF559, ZNF561, ZNF562, ZNF564, ZNF565, ZNF566, ZNF567, ZNF568,
ZNF569, ZNF57, ZNF570, ZNF571, ZNF572, ZNF573, ZNF574, ZNF575, ZNF576, ZNF577, ZNF579, ZNF580, ZNF581, ZNF582, ZNF583, ZNF584, ZNF585A, ZNF585B, ZNF586, ZNF587B, ZNF589, ZNF592, ZNF593, ZNF594, ZNF595,
ZNF596, ZNF597, ZNF598, ZNF599, ZNF605, ZNF607, ZNF608, ZNF609, ZNF611, ZNF613, ZNF614, ZNF615, ZNF616, ZNF618, ZNF620, ZNF621, ZNF622, ZNF623, ZNF624, ZNF627, ZNF628, ZNF629, ZNF638, ZNF639, ZNF644,
ZNF646, ZNF649, ZNF652, ZNF653, ZNF654, ZNF655, ZNF658, ZNF664, ZNF667, ZNF668, ZNF669, ZNF670, ZNF670-ZNF695, ZNF672, ZNF674, ZNF675, ZNF677, ZNF678, ZNF679, ZNF680, ZNF684, ZNF687, ZNF688, ZNF689, ZNF691,
ZNF692, ZNF695, ZNF696, ZNF697, ZNF699, ZNF7, ZNF70, ZNF700, ZNF701, ZNF703, ZNF704, ZNF706, ZNF707, ZNF708, ZNF709, ZNF71, ZNF710, ZNF711, ZNF713, ZNF714, ZNF717, ZNF718, ZNF721, ZNF724, ZNF736,
ZNF74, ZNF740, ZNF746, ZNF747, ZNF749, ZNF75A, ZNF75D, ZNF76, ZNF761, ZNF764, ZNF765, ZNF766, ZNF768, ZNF77, ZNF770, ZNF771, ZNF772, ZNF773, ZNF774, ZNF775, ZNF776, ZNF778, ZNF780A, ZNF780B, ZNF782,
ZNF783, ZNF785, ZNF786, ZNF787, ZNF789, ZNF79, ZNF790, ZNF791, ZNF792, ZNF799, ZNF8, ZNF800, ZNF805, ZNF81, ZNF821, ZNF827, ZNF829, ZNF83, ZNF830, ZNF835, ZNF837, ZNF839, ZNF84, ZNF841, ZNF843,
ZNF845, ZNF846, ZNF85, ZNF850, ZNF852, ZNF860, ZNF862, ZNF865, ZNF875, ZNF878, ZNF879, ZNF891, ZNF91, ZNF92, ZNFX1, ZNG1C, ZNG1E, ZNHIT1, ZNHIT2, ZNHIT3, ZNHIT6, ZNRD2, ZNRF1, ZNRF2, ZNRF3,
ZP3, ZPR1, ZRANB2, ZRANB3, ZRSR2, ZSCAN12, ZSCAN16, ZSCAN18, ZSCAN2, ZSCAN20, ZSCAN21, ZSCAN22, ZSCAN23, ZSCAN25, ZSCAN26, ZSCAN29, ZSCAN30, ZSCAN31, ZSCAN32, ZSCAN5A, ZSCAN9, ZSWIM1, ZSWIM2, ZSWIM3, ZSWIM4,
ZSWIM6, ZSWIM7, ZSWIM8, ZSWIM9, ZUP1, ZW10, ZWILCH, ZWINT, ZXDC, ZYG11A, ZYG11B, ZYX, ZZEF1, ZZZ3
